Organism: Mus musculus
Source: Mouse Genome Informatics, Mammalian Phenotype annotations of single-gene genotypes

Genes whose perturbation gives this phenotype (1):
- Fbn1 (fibrillin 1): Fbn1<tm1Rmz>/Fbn1<tm1Rmz> PMID:18339630

Further genes annotated to more specific terms (3):
- Neurod1 (neurogenic differentiation 1)
- Hes1 (hes family bHLH transcription factor 1)
- Ascl1 (achaete-scute family bHLH transcription factor 1)

Phenotype: abnormal pulmonary neuroendocrine body morphology
any structural anomaly of the corpuscular, organoid structures composed of PNECs, found as distinctive innervated clusters only within intrapulmonary airways, where they appear concentrated at airway branch points; NEBs reach from the basement membrane to the airway lumen and are thought to function as oxygen sensors
Identifier: MP:0010918
Parent terms: is a abnormal lung epithelium morphology
Child terms with annotated genes: increased number of pulmonary neuroendocrine bodies (3); decreased number of pulmonary neuroendocrine bodies (1); absent pulmonary neuroendocrine bodies (1)
